Organism: Homo sapiens
Source: Enrichr library PFOCR Pathways 2023
Set type: genes read from a pathway figure of a published paper
Resource: https://pfocr.wikipathways.org/

Genes (9):
ASPA CS FES MNT PDHB RPIA SDHA SDHB TKT

Gene list: PMC5500762 F3
Study: PMC5500762
